Organism: Homo sapiens
Source: Enrichr library COMPARTMENTS Curated 2025
Set type: proteins located in a subcellular compartment
Resource: https://compartments.jensenlab.org/Search

Genes (48):
ABLIM1, ABLIM3, ACTA1, ACTL8, ACTN1, AMOT, CNN2, CORO1B, DAAM1, FAM107A, FBLIM1, FSCN1, LDB3, LIMA1, LIMCH1, LPP, LUZP1, MYH10, MYH9, MYL12B, MYL9, MYLK, NEBL, PALLD, PDLIM1,
PDLIM2, PDLIM3, PDLIM4, PDLIM5, PDLIM7, PGM5, PRICKLE4, PTK2, PXDN, SEPTIN11, SEPTIN12, SEPTIN7, SEPTIN9, SIPA1L3, SORBS1, SYNPO, SYNPO2, TPM1, TPM3, TPM4, TRIP6, UNC13D, ZYX

Gene set: STRESS FIBER
